# 1st branchial arch mandibular component ectoderm

Organism: Mus musculus
Source: Alliance of Genome Resources curated wild-type expression
Aspect: anatomical structure

Genes expressed here (54):
- Axin2 (axin 2): (TS17, knock-in reporter) PMID:19653310
- Bmp2 (bone morphogenetic protein 2): (TS16, RNA in situ) PMID:9244299
- Bmp4 (bone morphogenetic protein 4): (TS15, knock-in reporter) PMID:15936012; (TS16, RNA in situ) PMID:9244299; 13 more
- Bmp7 (bone morphogenetic protein 7): (TS16, RNA in situ) PMID:10633853
- Chrd (chordin): (TS15, RNA in situ) PMID:11784076
- Chst15 (carbohydrate sulfotransferase 15): (TS14, RNA in situ) PMID:17051481
- Cldn6 (claudin 6): (TS17, RNA in situ) PMID:20533405
- Cxcl14 (C-X-C motif chemokine ligand 14): (TS17, RNA in situ) PMID:35831953; (TS16, RNA in situ) PMID:35831953
- Cyp26c1 (cytochrome P450, family 26, subfamily c, polypeptide 1): (TS15, RNA in situ) PMID:12915310
- Dkk1 (dickkopf WNT signaling pathway inhibitor 1): (TS17, RNA in situ) PMID:15759274
- Dlx2 (distal-less homeobox 2): (TS15, RNA in situ) PMID:8098616; (TS16, RNA in situ) PMID:8098616; 7 more
- Dlx3 (distal-less homeobox 3): (TS15, RNA in situ) PMID:10625532; (TS17, RNA in situ) PMID:11180832
- Dmrt2 (doublesex and mab-3 related transcription factor 2): (TS18, RNA in situ) PMID:35831953; (TS17, RNA in situ) PMID:35831953
- Egf (epidermal growth factor): (TS17, RT-PCR) PMID:1898268
- Esrp1 (epithelial splicing regulatory protein 1): (TS17, RNA in situ) PMID:20533405
- Fgf4 (fibroblast growth factor 4): (TS14, RNA in situ) PMID:1618140
- Fgf8 (fibroblast growth factor 8): (TS16, RNA in situ) PMID:9244299; (TS17, RNA in situ) PMID:9244299; 14 more
- Fgf9 (fibroblast growth factor 9): (TS17, RNA in situ) PMID:10474167
- Foxc1 (forkhead box C1): (TS16, immunohistochemistry) PMID:26718006; (TS17, immunohistochemistry) PMID:26718006
- Gabrp (gamma-aminobutyric acid type A receptor subunit pi): (TS17, RNA in situ) PMID:28363736
- Irf6 (interferon regulatory factor 6): (TS18, RNA in situ) PMID:16245336; (TS17, RNA in situ) PMID:16245336
- Irx1 (Iroquois homeobox 1): (TS17, RNA in situ) PMID:35831953; (TS16, RNA in situ) PMID:35831953; 2 more
- Isl1 (ISL1 transcription factor, LIM/homeodomain): (TS17, RNA in situ) PMID:15936012; (TS15, RNA in situ) PMID:15936012
- Itm2a (integral membrane protein 2A): (TS17, RNA in situ) PMID:11461004
- Map3k5 (mitogen-activated protein kinase kinase kinase 5): (TS17, RNA in situ) PMID:17602894; (TS15, RNA in situ) PMID:17602894
- Mid1 (midline 1): (TS17, RNA in situ) PMID:26788540
- Mid2 (midline 2): (TS17, RNA in situ) PMID:26788540
- Msx1 (msh homeobox 1): (TS17, RNA in situ) PMID:9707326
- Msx2 (msh homeobox 2): (TS17, RNA in situ) PMID:9541203; (TS17, RNA in situ) PMID:12971989; 1 more
- Myo1b (myosin IB): (TS17, RT-PCR) PMID:33013468
- Nav2 (neuron navigator 2): (TS15, RNA in situ) PMID:15158073
- Nkx3-2 (NK3 homeobox 2): (TS17, RNA in situ) PMID:14973294
- Nog (noggin): (TS17, knock-in reporter) PMID:11784076; (TS15, knock-in reporter) PMID:11784076; 2 more
- Notch1 (notch 1): (TS18, RNA in situ) PMID:10704869
- Notch2 (notch 2): (TS18, RNA in situ) PMID:10704869
- Nucleolin (nucleolin multifunctional protein): (TS18, RNA in situ) PMID:17562718
- Pax9 (paired box 9): (TS17, RNA in situ) PMID:9244299; (TS16, RNA in situ) PMID:9244299
- Pitx1 (paired-like homeodomain transcription factor 1): (TS18, RNA in situ) PMID:12434331; (TS17, RNA in situ) PMID:12434331
- Pitx2 (paired-like homeodomain transcription factor 2): (TS17, RNA in situ) PMID:9347917; (TS17, RNA in situ) PMID:35831953; 8 more
- Rarb (retinoic acid receptor, beta): (TS14, RNA in situ) PMID:1849812
- Sema3a (sema domain, immunoglobulin domain (Ig), short basic domain, secreted, (semaphorin) 3A): (TS17, RNA in situ) PMID:11231073
- Set (SET nuclear proto-oncogene): (TS17, RNA in situ) PMID:11461004
- Shh (sonic hedgehog signaling molecule): (TS16, RNA in situ) PMID:18586087; (TS17, RNA in situ) PMID:33006313
- Smad1 (SMAD family member 1): (TS15, immunohistochemistry) PMID:15936012
- Smad5 (SMAD family member 5): (TS15, immunohistochemistry) PMID:15936012
- Smad9 (SMAD family member 9): (TS15, immunohistochemistry) PMID:15936012
- Smo (smoothened, frizzled class receptor): (TS18, RNA in situ) PMID:21859383; (TS18, immunohistochemistry) PMID:21859383
- Sox2 (SRY (sex determining region Y)-box 2): (TS17, RNA in situ) PMID:20533405; (TS14, RNA in situ) PMID:35831953
- Sp5 (trans-acting transcription factor 5): (TS18, RNA in situ) PMID:11071760
- Tfap2b (transcription factor AP-2 beta): (TS15, RNA in situ) PMID:35831953; (TS18, RNA in situ) PMID:35831953; 2 more
- Tlx1 (T cell leukemia, homeobox 1): (TS16, RNA in situ) PMID:7747804; (TS17, RNA in situ) PMID:7747804; 1 more
- Trp63 (transformation related protein 63): (TS17, immunohistochemistry) PMID:26690418
- Vgll2 (vestigial like family member 2): (TS14, RNA in situ) PMID:35831953
- Zfp503 (zinc finger protein 503): (TS15, RNA in situ) PMID:18351672; (TS17, RNA in situ) PMID:18351672

Identifier: EMAPA:16383
Parent terms: is a 1st branchial arch ectoderm; part of 1st branchial arch mandibular component
